Organism: Homo sapiens
Source: Rat Genome Database disease ontology annotations
Evidence codes: IAGP association of genotype and phenotype

Genes annotated directly (1):
- RNF170 (ring finger protein 170): IAGP from ClinVar; IAGP from OMIM; IAGP from ClinVar PMID:18414213; 2 more

Disease: autosomal dominant sensory ataxia 1
A hereditary ataxia characterized by gait difficulty and instability especially in dark conditions resulting from sensory loss in the extremities and without cerebellar involvement that has material basis in heterozygous mutations in the RNF170 gene on chromosome 8.
Identifier: DOID:0111170
Synonyms: ADSA; SNAX1
Parent terms: is a autosomal dominant disease; is a hereditary ataxia
